Organism: Rattus norvegicus
Source: Gene Ontology annotations
Aspect: cellular component
Evidence codes: IBA biological aspect of ancestor; IDA direct assay; IEA electronic annotation; ISO sequence orthology

Genes annotated directly (12):
- Cul2 (cullin 2): part of, IDA PMID:10213691
- Elob (elongin B): part of, IDA PMID:10213691; IEA; IBA
- Elobl3 (elongin B like 3): part of, IEA
- Elobl7 (elongin B like 7): part of, IEA
- Elobl9 (elongin B like 9): part of, IEA; IBA
- Eloc (elongin C): part of, IDA PMID:10213691
- ENSRNOG00000066836: part of, IEA; IBA
- LOC134479390 (uncharacterized LOC134479390): part of, IEA
- LOC134480734 (elongin-B-like): part of, IEA; IBA
- Neurl2 (neuralized E3 ubiquitin protein ligase 2): part of, ISO
- Rbx1 (ring-box 1): part of, IDA PMID:10213691
- Vhl (von Hippel-Lindau tumor suppressor): part of, IDA PMID:10213691; IDA PMID:9122164; IBA

GO term: VCB complex
A protein complex that possesses ubiquitin ligase activity; the complex is usually pentameric; for example, in mammals the subunits are pVHL, elongin B, elongin C, cullin-2 (Cul2), and Rbx1.
Identifier: GO:0030891
Synonyms: pVHL-elongin C-elongin B complex; VHL complex; von Hippel-Lindau tumor suppressor complex
Parent terms: is a cytoplasmic ubiquitin ligase complex
